microRNA set: insulin-like growth factor ternary complex (GO:0042567)
Species: Homo sapiens
Database: miEAA, GO Annotations indirect mature

microRNAs (236):
hsa-let-7e-5p hsa-let-7i-5p hsa-miR-1-3p hsa-miR-106a-3p hsa-miR-10a-3p hsa-miR-1224-5p hsa-miR-1226-3p hsa-miR-1229-3p hsa-miR-1238-5p hsa-miR-124-3p hsa-miR-1252-3p hsa-miR-125a-3p hsa-miR-1264 hsa-miR-1270 hsa-miR-1273h-5p hsa-miR-1277-5p hsa-miR-128-3p hsa-miR-129-5p hsa-miR-1305 hsa-miR-130a-3p hsa-miR-130b-3p hsa-miR-130b-5p hsa-miR-133a-3p hsa-miR-140-5p hsa-miR-143-3p
hsa-miR-145-5p hsa-miR-148a-3p hsa-miR-148b-3p hsa-miR-149-3p hsa-miR-152-3p hsa-miR-16-2-3p hsa-miR-17-5p hsa-miR-185-5p hsa-miR-186-5p hsa-miR-18a-3p hsa-miR-18b-3p hsa-miR-18b-5p hsa-miR-1909-5p hsa-miR-190a-3p hsa-miR-190a-5p hsa-miR-190b-5p hsa-miR-1913 hsa-miR-193a-3p hsa-miR-193b-3p hsa-miR-195-3p hsa-miR-197-3p hsa-miR-197-5p hsa-miR-199a-3p hsa-miR-203a-3p hsa-miR-204-5p
hsa-miR-210-3p hsa-miR-211-3p hsa-miR-211-5p hsa-miR-214-5p hsa-miR-223-5p hsa-miR-24-3p hsa-miR-26a-5p hsa-miR-26b-5p hsa-miR-27a-3p hsa-miR-28-5p hsa-miR-297 hsa-miR-299-3p hsa-miR-29a-3p hsa-miR-301a-3p hsa-miR-301b-3p hsa-miR-302a-5p hsa-miR-3065-5p hsa-miR-30b-3p hsa-miR-30c-1-3p hsa-miR-30c-2-3p hsa-miR-3119 hsa-miR-3122 hsa-miR-3124-3p hsa-miR-3125 hsa-miR-3150b-3p
hsa-miR-3157-3p hsa-miR-3176 hsa-miR-3190-3p hsa-miR-3197 hsa-miR-323b-3p hsa-miR-324-3p hsa-miR-331-3p hsa-miR-342-3p hsa-miR-3613-3p hsa-miR-3646 hsa-miR-3666 hsa-miR-3689a-3p hsa-miR-3689b-3p hsa-miR-3689c hsa-miR-3689d hsa-miR-371b-3p hsa-miR-375-3p hsa-miR-377-5p hsa-miR-379-3p hsa-miR-380-3p hsa-miR-380-5p hsa-miR-3913-5p hsa-miR-3915 hsa-miR-3916 hsa-miR-3922-3p
hsa-miR-3925-5p hsa-miR-3928-3p hsa-miR-3928-5p hsa-miR-3929 hsa-miR-3934-5p hsa-miR-411-3p hsa-miR-421 hsa-miR-4264 hsa-miR-4268 hsa-miR-4273 hsa-miR-4284 hsa-miR-4295 hsa-miR-4306 hsa-miR-4307 hsa-miR-4328 hsa-miR-4434 hsa-miR-4446-5p hsa-miR-4464 hsa-miR-4478 hsa-miR-4495 hsa-miR-450a-1-3p hsa-miR-450b-3p hsa-miR-4516 hsa-miR-4531 hsa-miR-454-3p
hsa-miR-455-3p hsa-miR-4633-5p hsa-miR-4644 hsa-miR-4649-3p hsa-miR-4662a-3p hsa-miR-4689 hsa-miR-4708-5p hsa-miR-4711-3p hsa-miR-4719 hsa-miR-4726-3p hsa-miR-4728-5p hsa-miR-4733-3p hsa-miR-4748 hsa-miR-4753-3p hsa-miR-4755-5p hsa-miR-4758-5p hsa-miR-4770 hsa-miR-4773 hsa-miR-4784 hsa-miR-4796-3p hsa-miR-4797-3p hsa-miR-4797-5p hsa-miR-483-3p hsa-miR-485-5p hsa-miR-5000-5p
hsa-miR-5006-3p hsa-miR-501-5p hsa-miR-5011-5p hsa-miR-505-3p hsa-miR-5089-5p hsa-miR-510-3p hsa-miR-5190 hsa-miR-532-5p hsa-miR-539-5p hsa-miR-545-5p hsa-miR-548a-3p hsa-miR-548aa hsa-miR-548ap-3p hsa-miR-548ar-3p hsa-miR-548az-3p hsa-miR-548az-5p hsa-miR-548e-3p hsa-miR-548f-3p hsa-miR-548l hsa-miR-548t-3p hsa-miR-548t-5p hsa-miR-5571-5p hsa-miR-5579-5p hsa-miR-5580-3p hsa-miR-5582-3p
hsa-miR-563 hsa-miR-567 hsa-miR-5703 hsa-miR-5705 hsa-miR-574-5p hsa-miR-576-5p hsa-miR-583 hsa-miR-584-5p hsa-miR-587 hsa-miR-603 hsa-miR-6077 hsa-miR-6083 hsa-miR-6086 hsa-miR-6088 hsa-miR-6134 hsa-miR-616-3p hsa-miR-623 hsa-miR-625-3p hsa-miR-6499-3p hsa-miR-6507-5p hsa-miR-6513-5p hsa-miR-6514-3p hsa-miR-6516-5p hsa-miR-653-5p hsa-miR-665
hsa-miR-6728-5p hsa-miR-6739-3p hsa-miR-6740-5p hsa-miR-6765-5p hsa-miR-6771-3p hsa-miR-6779-5p hsa-miR-6780a-5p hsa-miR-6785-5p hsa-miR-6788-5p hsa-miR-6799-5p hsa-miR-6806-3p hsa-miR-6811-3p hsa-miR-6830-3p hsa-miR-6840-3p hsa-miR-6847-3p hsa-miR-6851-5p hsa-miR-6858-5p hsa-miR-6859-5p hsa-miR-6867-5p hsa-miR-6880-5p hsa-miR-6882-5p hsa-miR-6883-5p hsa-miR-6884-5p hsa-miR-7-5p hsa-miR-7106-5p
hsa-miR-7156-5p hsa-miR-7159-5p hsa-miR-7160-5p hsa-miR-759 hsa-miR-764 hsa-miR-769-3p hsa-miR-7847-3p hsa-miR-7977 hsa-miR-887-5p hsa-miR-892b hsa-miR-98-5p
